# TG(18:2(9Z,12Z)/16:1(9Z)/18:3(9Z,12Z,15Z))

Organism: Homo sapiens
Source: Harmonizome dataset HMDB Metabolites of Enzymes
Set type: metabolite
Association: protein-metabolite associations by manual literature curation
Measurement: association by literature curation

Genes (34):
APOA1, APOA4, APOA5, APOB, APOC3, APOE, CD36, CEL, CES1, CETP, CPT1A, CPT1B, CPT2, DGAT1, DGAT2, LIPA, LIPC, LIPE, LIPF, LIPG, LPL, MGLL, MOGAT1, MOGAT2, MOGAT3,
MTTP, P4HB, PLB1, PNLIP, PNLIPRP1, PNLIPRP2, PNPLA3, PNPLA4, SLC27A1

Link: http://www.hmdb.ca/metabolites/HMDB52524
